Organism: Mus musculus
Source: Alliance of Genome Resources disease annotations
Evidence codes: IEA electronic annotation

Associated genes (1):
- Ddost (dolichyl-di-phosphooligosaccharide-protein glycotransferase): implicated via orthology, IEA based on DDOST (Hsa)

Disease: congenital disorder of glycosylation Ir
A congenital disorder of glycosylation I that is characterized by failure to thrive, developmental delay, hypotonia, strabismus and hepatic dysfunction and has material basis in compound heterozygous mutation in the DDOST gene on chromosome 1p36.
Identifier: DOID:0080569
Synonyms: CDG1R; congenital disorder of glycosylation 1R; congenital disorder of glycosylation type 1R; congenital disorder of glycosylation, type Ir; DDOST-congenital disorder of glycosylation
Parent terms: is a congenital disorder of glycosylation type I; is a autosomal recessive disease
